# developmental and epileptic encephalopathy 16

Organism: Xenopus laevis
Source: Alliance of Genome Resources disease annotations
Evidence codes: IEA electronic annotation

A developmental and epileptic encephalopathy characterized by seizure onset in the first weeks or months of life, delayed or regression of psychomotor development, and hypotonia that has material basis in homozygous or compound heterozygous mutation in the TBC1D24 gene on chromosome 16p13.

Associated genes (3):
- tbc1d24.L (TBC1 domain family member 24 L homeolog): implicated via orthology, IEA based on TBC1D24 (Hsa)
- tbc1d24.2.L (TBC1 domain family, member 24, gene 2 L homeolog): implicated via orthology, IEA based on TBC1D24 (Hsa)
- tbc1d24.2.S (TBC1 domain family, member 24, gene 2 S homeolog): implicated via orthology, IEA based on TBC1D24 (Hsa)

Identifier: DOID:0080449
Synonyms: DEE16; early infantile epileptic encephalopathy 16; EIEE16
Parent terms: is a early infantile epileptic encephalopathy; is a autosomal recessive disease; is a developmental and epileptic encephalopathy
